XRN1 (Homo sapiens): relations recorded in curated interaction databases

XRN1 interacts with ADGRE5 (BioGRID) [PMID 15231747]; ADPRH (IntAct/BioGRID) [PMID 28514442, 33961781]; AGO1 (BioGRID) [PMID 29395067]; AGO2 (BIND/BioGRID) [PMID 16081698, 29395067]; AHCY (IntAct) [PMID 28877994]; ALDOA (BIND/IntAct/BioGRID/HPRD) [PMID 15231747]; ALG13 (BioGRID) [PMID 29395067]; ALYREF (BioGRID) [PMID 26344197]; ANGPTL6 (BioGRID) [PMID 15231747]; AP1G2 (BIND/IntAct/BioGRID/HPRD) [PMID 15231747]; ARHGAP18 (BioGRID) [PMID 35271311]; ARL10 (BioGRID) [PMID 35844135]; ARMCX1 (BioGRID) [PMID 15231747]; ATP5MC2 (BioGRID) [PMID 15231747]; ATXN2 (BioGRID) [PMID 29395067]; B3GALT6 (BioGRID) [PMID 15231747]; BAG6 (BIND/IntAct/BioGRID/HPRD) [PMID 15231747, 26496610]; BICD1 (BioGRID) [PMID 28718761]; BMI1 (BioGRID) [PMID 24457600]; C1GALT1 (BioGRID) [PMID 15231747]; C1orf35 (BioGRID) [PMID 33961781]; CALM1 (BioGRID) [PMID 33961781]; CALM2 (BioGRID) [PMID 33961781]; CALM3 (BioGRID) [PMID 33961781]; CAMK2A (BioGRID) [PMID 33961781].
XRN1 interacts with CAPZB (BioGRID) [PMID 35271311]; CBX5 (BioGRID) [PMID 15231747]; CC2D2A (IntAct/BioGRID) [PMID 26638075]; CCNF (BioGRID) [PMID 36114006]; CCT5 (BIND/IntAct/BioGRID/HPRD) [PMID 15231747]; CDC14A (BioGRID) [PMID 28675297]; CDH1 (BioGRID) [PMID 25468996]; CENPBD1P (HPRD) [PMID 15231747]; CENPJ (IntAct/BioGRID) [PMID 26638075]; CEP104 (IntAct/BioGRID) [PMID 26638075]; CEP120 (IntAct/BioGRID) [PMID 26638075]; CEP128 (IntAct/BioGRID) [PMID 26638075]; CEP131 (BioGRID) [PMID 29395067]; CEP135 (IntAct/BioGRID) [PMID 26638075]; CEP152 (IntAct/BioGRID) [PMID 26638075]; CEP192 (BioGRID) [PMID 29395067]; CEP44 (IntAct/BioGRID) [PMID 26638075]; CEP89 (IntAct/BioGRID) [PMID 26638075]; CEP97 (IntAct/BioGRID) [PMID 26638075]; CFTR (IntAct) [PMID 36012204]; CHD4 (BIND/IntAct/BioGRID/HPRD) [PMID 15231747]; CLTA (BioGRID) [PMID 35271311]; CNOT1 (BioGRID) [PMID 29395067]; COPE (BioGRID) [PMID 27684187]; CPEB1 (IntAct/BioGRID) [PMID 35140242].
XRN1 interacts with CPEB4 (BioGRID) [PMID 29395067]; CTSB (BioGRID) [PMID 15231747]; CTSH (BioGRID) [PMID 15231747]; CTTN (IntAct) [PMID 28877994]; DCP1A (BIND/IntAct/BioGRID) [PMID 15231747, 16364915, 27315556, 29395067]; DCP1B (BIND/BioGRID/HPRD) [PMID 15231747, 29395067]; DCP2 (IntAct) [PMID 24510189]; DDX24 (BioGRID) [PMID 26344197]; DIS3L2 (BioGRID) [PMID 29395067]; DNASE2 (BioGRID) [PMID 15231747]; DPP7 (BIND/IntAct/BioGRID/HPRD) [PMID 15231747]; DUSP14 (HPRD) [PMID 15231747]; DXO (BIND/BioGRID/HPRD) [PMID 15231747]; DYRK1A (BioGRID) [PMID 29395067, 30773093]; DYRK2 (IntAct) [PMID 32707033]; EDC3 (BioGRID) [PMID 29395067]; EDC4 (IntAct/BioGRID) [PMID 16364915, 20584987, 24510189, 29395067, 35271311]; EGLN3 (BioGRID) [PMID 26972000]; EIF4ENIF1 (BioGRID) [PMID 29395067]; ESR1 (IntAct/BioGRID) [PMID 31527615]; ESR2 (BioGRID) [PMID 29509190]; EXOSC1 (BIND/BioGRID/HPRD) [PMID 15231747]; EXOSC10 (BIND/BioGRID/HPRD) [PMID 15231747, 35831314]; EXOSC2 (BioGRID) [PMID 35831314]; EXOSC4 (BioGRID) [PMID 35831314].
XRN1 interacts with EXOSC6 (BIND/BioGRID/HPRD) [PMID 15231747]; EXOSC8 (BIND/BioGRID/HPRD) [PMID 15231747]; FADS1 (BioGRID) [PMID 15231747]; FBXO7 (BioGRID) [PMID 27503909]; FGF3 (IntAct/BioGRID) [PMID 28514442, 33961781]; FGF8 (IntAct/BioGRID) [PMID 28514442, 33961781]; FGFR4 (IntAct/BioGRID) [PMID 35384245]; FUBP3 (BioGRID) [PMID 29395067]; GBF1 (BioGRID) [PMID 31519766]; GLMP (BioGRID) [PMID 15231747]; GTPBP1 (BioGRID) [PMID 29395067]; H1-2 (BioGRID) [PMID 33961781]; H1-4 (BioGRID) [PMID 33961781]; H2AC11 (BioGRID) [PMID 33961781]; H2AC13 (BioGRID) [PMID 33961781]; H2AC15 (BioGRID) [PMID 33961781]; H2AC16 (BioGRID) [PMID 33961781]; H2AC17 (BioGRID) [PMID 33961781]; HDAC1 (BioGRID) [PMID 34709266]; HEATR1 (BIND/IntAct/BioGRID) [PMID 15231747]; HECW2 (BioGRID) [PMID 24163370]; HELZ (BioGRID) [PMID 29395067]; HERC2P4 (BioGRID) [PMID 15231747]; HNRNPA1 (BIND/IntAct/BioGRID/HPRD) [PMID 15231747]; HNRNPA2B1 (BioGRID) [PMID 35271311].
XRN1 interacts with HNRNPCL2 (BioGRID) [PMID 33961781]; IFI16 (BioGRID) [PMID 25693804]; IGF2BP2 (BioGRID) [PMID 29395067]; JUN (IntAct) [PMID 25609649]; KATNB1 (BioGRID) [PMID 15231747]; KBTBD4 (BioGRID) [PMID 33417871]; KDF1 (BioGRID) [PMID 32239614]; KDM1A (BioGRID) [PMID 34709266]; KIAA0753 (IntAct/BioGRID) [PMID 26638075]; KIF14 (BioGRID) [PMID 31586073]; KIF20A (BioGRID) [PMID 31586073]; LDHA (BIND/IntAct/BioGRID/HPRD) [PMID 15231747]; LEPR (BioGRID) [PMID 15231747]; LGALS3BP (BioGRID) [PMID 15231747]; LIN28A (BioGRID) [PMID 33961781]; LRRC31 (BioGRID) [PMID 33005030]; LSM1 (IntAct) [PMID 20584987]; LSM14A (BioGRID) [PMID 29395067]; LSM4 (BIND/BioGRID/HPRD) [PMID 15231747]; MAGEB2 (BioGRID) [PMID 33961781]; MAN2C1 (BioGRID) [PMID 15231747]; MARF1 (BioGRID) [PMID 29395067]; MED4 (IntAct/BioGRID) [PMID 25281560]; MFSD5 (BioGRID) [PMID 15231747]; MIA3 (BioGRID) [PMID 29395067].
XRN1 interacts with MIB1 (BioGRID) [PMID 31462741]; MIR34C (BioGRID) [PMID 28431233]; MIR429 (BioGRID) [PMID 28431233]; MLH1 (BioGRID) [PMID 17148452]; MLLT11 (HPRD) [PMID 15231747]; MTCH2 (BioGRID) [PMID 15231747]; MTREX (BIND/BioGRID/HPRD) [PMID 15231747]; MYC (IntAct/BioGRID) [PMID 17314511, 29467282]; NAA40 (BioGRID) [PMID 33916271]; NAGK (IntAct/BioGRID) [PMID 28514442, 33961781]; NAPA (IntAct) [PMID 28877994]; NAPG (IntAct) [PMID 28877994]; NDN (IntAct) [PMID 32529326]; NDUFA13 (BIND/IntAct/BioGRID/HPRD) [PMID 15231747]; NDUFB10 (BioGRID) [PMID 15231747]; NDUFB9 (BioGRID) [PMID 15231747]; NEK4 (IntAct/BioGRID) [PMID 25798074]; NIN (BioGRID) [PMID 28718761]; NINL (IntAct/BioGRID) [PMID 26638075]; NPM3 (BioGRID) [PMID 33961781]; NTRK1 (BioGRID) [PMID 25921289]; NUDCD1 (IntAct) [PMID 29021621]; NUP35 (BioGRID) [PMID 32344865]; OFD1 (BioGRID) [PMID 29395067]; OTUD4 (BioGRID) [PMID 29395067].
XRN1 interacts with PABPC4 (BIND/IntAct/BioGRID/HPRD) [PMID 15231747]; PARN (BioGRID) [PMID 35831314]; PATL1 (IntAct/BioGRID) [PMID 20584987, 29395067]; PATL2 (IntAct) [PMID 20584987]; PCM1 (IntAct/BioGRID) [PMID 26638075]; PHF21A (BioGRID) [PMID 34709266]; PHGDH (IntAct) [PMID 28877994]; PHIP (BioGRID) [PMID 31753913]; PHLPP1 (BioGRID) [PMID 33397691]; PLEKHA4 (BioGRID) [PMID 31091453]; PLEKHA7 (IntAct) [PMID 28877994]; PLEKHG2 (BioGRID) [PMID 15231747]; POC1A (IntAct/BioGRID) [PMID 26638075]; POLD2 (BioGRID) [PMID 15231747]; POLR3H (BioGRID) [PMID 33961781]; PPP2CA (BioGRID) [PMID 15231747]; PRADC1 (BioGRID) [PMID 15231747]; PRKN (BioGRID) [PMID 35256949, 35509820]; PRKRA (BioGRID) [PMID 33961781]; PRRC2A (BioGRID) [PMID 29395067]; PRRC2B (BioGRID) [PMID 29395067]; PSMB5 (BioGRID) [PMID 15231747]; PSMC1 (IntAct/BioGRID) [PMID 26496610]; PSPC1 (BioGRID) [PMID 35271311]; PUM2 (BioGRID) [PMID 29395067].
XRN1 interacts with PURG (BioGRID) [PMID 33961781]; QSOX2 (IntAct/BioGRID) [PMID 26496610]; R3HDM1 (BioGRID) [PMID 29395067]; R3HDM2 (BioGRID) [PMID 29395067]; RBM4 (IntAct/BioGRID) [PMID 28514442, 33961781]; RBM4B (BioGRID) [PMID 33961781]; RBMS1 (BioGRID) [PMID 29395067]; RBMX (BioGRID) [PMID 15231747]; RC3H1 (BioGRID) [PMID 29395067]; RCOR1 (BioGRID) [PMID 34709266]; RET (BioGRID) [PMID 26638075]; RHBDD1 (BioGRID) [PMID 31177093]; RHBDF2 (BioGRID) [PMID 31177093]; RIOK1 (BioGRID) [PMID 21081503]; RNF187 (BioGRID) [PMID 15231747]; RNF41 (BioGRID) [PMID 29560723]; RNF43 (BioGRID) [PMID 34702444]; ROR2 (IntAct/BioGRID) [PMID 35384245]; RPA1 (BioGRID) [PMID 24332808]; RPA2 (BioGRID) [PMID 24332808]; RPA3 (BioGRID) [PMID 24332808]; RPL10A (BioGRID) [PMID 33961781]; RPL13 (BioGRID) [PMID 33961781]; RPL13A (BioGRID) [PMID 33961781]; RPL14 (BioGRID) [PMID 33961781].
XRN1 interacts with RPL3 (BioGRID) [PMID 33961781]; RPL30 (BioGRID) [PMID 33961781]; RPL4 (BioGRID) [PMID 33961781]; RPL5 (BioGRID) [PMID 26344197]; RPL8 (BioGRID) [PMID 33961781]; RPLP0 (BioGRID) [PMID 33961781]; RPN1 (IntAct) [PMID 28877994]; RPRD1B (IntAct) [PMID 28877994]; RPS13 (BioGRID) [PMID 33961781]; RPS16 (BioGRID) [PMID 33961781, 35271311]; RPS4X (BioGRID) [PMID 26344197]; RPS6 (BioGRID) [PMID 33961781]; RPS7 (BioGRID) [PMID 26344197]; RPSA (IntAct) [PMID 28877994]; RRBP1 (IntAct) [PMID 28877994]; RSPRY1 (IntAct) [PMID 28877994]; SAFB (IntAct) [PMID 28877994]; SCRN2 (IntAct/BioGRID) [PMID 26186194, 28514442]; SDC4 (IntAct) [PMID 28877994]; SDHB (BioGRID) [PMID 15231747]; SEC13 (IntAct) [PMID 28877994]; SEC16A (BioGRID) [PMID 29395067]; SEC23A (IntAct) [PMID 28877994]; SEC23B (IntAct) [PMID 28877994]; SEC24C (IntAct) [PMID 28877994].
XRN1 interacts with SECISBP2 (BioGRID) [PMID 29395067]; SEH1L (IntAct) [PMID 28877994]; SEMA7A (IntAct) [PMID 28877994]; SEPHS1 (IntAct) [PMID 28877994]; SEPTIN2 (IntAct) [PMID 28877994]; SEPTIN7 (IntAct) [PMID 28877994]; SERPINH1 (IntAct) [PMID 28877994]; SET (IntAct) [PMID 28877994]; SETD1A (IntAct) [PMID 28877994]; SF1 (IntAct) [PMID 28877994]; SFPQ (IntAct) [PMID 28877994]; SGF29 (IntAct) [PMID 28877994]; SGTA (IntAct) [PMID 28877994]; SH3GL1 (IntAct) [PMID 28877994]; SH3KBP1 (IntAct) [PMID 28877994]; SHKBP1 (IntAct) [PMID 28877994]; SIPA1L3 (IntAct) [PMID 28877994]; SIRT7 (BioGRID) [PMID 22586326]; SKIC2 (BIND/BioGRID/HPRD) [PMID 15231747]; SLBP (IntAct) [PMID 28877994]; SMARCD2 (BIND/IntAct/BioGRID/HPRD) [PMID 15231747]; SMG5 (BioGRID) [PMID 29395067]; SMG6 (BioGRID) [PMID 29395067]; SMG7 (BioGRID) [PMID 29395067]; SMN1 (IntAct) [PMID 28877994].
XRN1 interacts with SMN2 (IntAct) [PMID 28877994]; SMTN (IntAct) [PMID 28877994]; SNCA (BioGRID) [PMID 36634849]; SNHG1 (BioGRID) [PMID 15231747]; SNRNP70 (IntAct) [PMID 28877994]; SNW1 (IntAct) [PMID 28877994]; SNX9 (IntAct) [PMID 28877994]; SORBS1 (IntAct) [PMID 28877994]; SORBS2 (IntAct) [PMID 28877994]; SOX2 (BioGRID) [PMID 34732716]; SPATA20 (BIND/IntAct/BioGRID/HPRD) [PMID 15231747]; SPINT1 (IntAct) [PMID 28877994]; SPTAN1 (IntAct) [PMID 28877994]; SPTBN1 (IntAct) [PMID 28877994]; SQSTM1 (IntAct) [PMID 28877994]; SRC (IntAct) [PMID 28877994]; SRRM2 (IntAct/BioGRID) [PMID 15231747, 28877994]; SRRT (IntAct) [PMID 28877994]; SRSF6 (BioGRID) [PMID 33961781]; SSR1 (IntAct) [PMID 28877994]; SSX2IP (IntAct/BioGRID) [PMID 26638075]; STAM2 (BIND/IntAct/BioGRID/HPRD) [PMID 15231747]; STAU1 (BioGRID) [PMID 36232890]; STIL (IntAct/BioGRID) [PMID 26638075]; STOML2 (IntAct) [PMID 28877994].
XRN1 interacts with STON2 (IntAct) [PMID 28877994]; SYNCRIP (BioGRID) [PMID 26344197]; TARDBP (BioGRID) [PMID 20020773]; TDRD3 (BioGRID) [PMID 29395067]; TIPARP (BioGRID) [PMID 35439318]; TLR9 (BioGRID) [PMID 30277474]; TMEM50A (BioGRID) [PMID 15231747]; TNRC6B (BioGRID) [PMID 29395067]; TOP3B (BioGRID) [PMID 29395067]; TRIM37 (BioGRID) [PMID 32908313]; TRIM50 (BioGRID) [PMID 28431233]; TRIM67 (BioGRID) [PMID 36215168]; TUBA1A (IntAct) [PMID 27291054]; TUBB3 (IntAct) [PMID 27291054]; TUBG1 (IntAct/BioGRID) [PMID 26496610]; TUT4 (BioGRID) [PMID 29395067]; UBE3C (BioGRID) [PMID 33961781]; UPF1 (IntAct/BioGRID/HPRD) [PMID 14527413, 18423202, 21145460, 29395067, 35831314]; UPF2 (BioGRID/HPRD) [PMID 14527413, 35831314]; UPF3A (BioGRID) [PMID 14527413]; UPF3B (HPRD) [PMID 14527413]; VIRMA (BioGRID) [PMID 29507755]; VWA5B2 (BIND/IntAct/BioGRID) [PMID 15231747]; WAPL (BIND/IntAct/BioGRID) [PMID 15231747]; XPO1 (BioGRID) [PMID 26673895].
XRN1 interacts with XRN2 (BioGRID) [PMID 35831314]; YTHDC2 (BioGRID) [PMID 29395067]; YTHDF2 (BioGRID) [PMID 29395067]; YWHAH (IntAct/BioGRID) [PMID 36931259]; ZC3H10 (BioGRID) [PMID 33961781]; ZC3H7A (BioGRID) [PMID 30995489]; ZC3HAV1 (IntAct/DIP) [PMID 21876179]; ZFP36 (BIND/BioGRID/HPRD) [PMID 15231747, 21964062]; ZNF131 (BioGRID) [PMID 26841866]; ZNF574 (BioGRID) [PMID 33961781]; ZNF668 (BioGRID) [PMID 33961781]; ZRANB1 (BioGRID) [PMID 33853758, 35944360].
XRN1 is in a complex with DCP1A (IntAct) [PMID 14681455, 24510189, 34827671]; DCP1B (IntAct) [PMID 14681455, 24510189, 34827671]; DCP2 (IntAct/CORUM) [PMID 14527413, 14681455, 24510189, 34827671]; DDX6 (IntAct) [PMID 14681455, 24510189, 34827671]; EDC3 (IntAct) [PMID 14681455, 24510189, 34827671]; EDC4 (IntAct) [PMID 14681455, 24510189, 34827671]; EXOSC10 (CORUM) [PMID 14527413]; EXOSC2 (CORUM) [PMID 14527413]; EXOSC4 (CORUM) [PMID 14527413]; PARN (CORUM) [PMID 14527413]; UPF1 (CORUM) [PMID 14527413]; UPF2 (CORUM) [PMID 14527413]; UPF3B (CORUM) [PMID 14527413]; XRN2 (CORUM) [PMID 14527413].